Disease: visceral heterotaxy 13
Species: Rattus norvegicus
Database: Alliance of Genome Resources disease annotations
Description: A visceral heterotaxy that is characterized by heterotaxy and congenital heart disease and that has material basis in homozygous mutation in the DAND5 gene on chromosome 19p13.
Identifier: DOID:0051027
Synonyms: HTX13; Visceral Heterotaxy 13, Autosomal
Parent terms: is a autosomal recessive disease; is a Visceroatrial Heterotaxy, Autosomal Recessive
Evidence codes: IEA electronic annotation

Associated genes (1):
- Dand5 (DAN domain BMP antagonist family member 5): implicated via orthology, IEA based on DAND5 (Hsa)
